# IRES-dependent translational initiation of linear mRNA

Organism: Bos taurus
Source: Gene Ontology annotations
Aspect: biological process
Evidence codes: IEA electronic annotation; ISS sequence or structural similarity

The process where translation initiation recruits the 40S ribosomal subunits via an internal ribosome entry segment (IRES) before an AUG codon is encountered in an appropriate sequence context to initiate linear mRNA translation.

Genes annotated directly (1):
- RBM4 (RNA binding motif protein 4): involved in, ISS; IEA

Identifier: GO:0002192
Parent terms: is a cap-independent translational initiation of linear mRNA
